Organism: Homo sapiens
Source: Enrichr library DepMap CRISPR GeneDependency CellLines 2023
Set type: genes whose CRISPR knockout reduces the fitness of a cancer cell line
Resource: https://depmap.org/

Genes (518):
AAAS, AARS2, AASDHPPT, ABHD11, ABHD2, ADAT3, ADH5, ADNP, ADRM1, AHI1, AJM1, AKIRIN1, AKR1B15, ALG10B, ALG12, ANKFY1, ANKRD52, ANP32E, APC, APEX2, APH1A, AQP7, ARHGAP11A, ARHGEF5, ARID2,
ARID4B, ARMC5, ARNT, ASCC3, ASNSD1, ATP5IF1, ATP5MC1, ATXN2, AURKAIP1, AVEN, BAIAP2L2, BARD1, BAZ1B, BCL9, BCS1L, BORCS5, BRAF, BRAP, BRD2, BRMS1, BTAF1, BTBD7, C18ORF21, C1D, C1QBP,
C22orf39, CA5A, CAB39, CABP4, CACNB3, CACYBP, CAD, CAND1, CARM1, CASC3, CCDC137, CCDC43, CCNT1, CD3D, CDCA3, CDH2, CDIN1, CDK6, CENPF, CEP152, CEP78, CEP85, CEP97, CHCHD5, CHD8,
CHTF18, CHTOP, CIC, CIRSR, CKS2, CLCC1, CLDN19, CLK2, CNOT9, CNPY2, COA5, COASY, COG2, COIL, COX5B, COX6B1, COX6C, CRYGD, CS, CTC1, CTDNEP1, CTNNB1, CUL2, CWF19L1, CYC1,
DAXX, DAZAP1, DDA1, DDX19A, DEF8, DFFB, DHX35, DICER1, DIS3L, DLGAP5, DNAJB6, DNAJC13, DOK4, DPH1, DRAP1, DROSHA, DUSP4, DUXA, EED, EHMT2, EIF5B, ELAVL1, ELF4, ELOA, ELOF1,
EMC1, EMC2, EMC4, EMC8, EP300, EPC2, EPCAM, EPOP, ERBB3, ESRRA, ESYT1, ETV5, EXOC8, FAM229A, FAM53B, FANCF, FANCM, FASTKD5, FEM1B, FERMT2, FFAR2, FKBP1A, FOCAD, FOXK1, GATAD2A,
GFM1, GGN, GGTLC1, GLI1, GLRX3, GLRX5, GLS, GNAQ, GOLGA6B, GOLGA6D, GPC2, GRAP2, GTF2H5, H1-2, H2AC25, H2AC7, H3-3B, H3C3, H3C4, H3C7, HAPLN2, HAPSTR1, HEATR3, HEXIM1, HIGD2A,
HIKESHI, HK2, HMCN1, HNRNPA1L2, HOXB9, HOXD9, HSD17B10, HSF1, HSPA14, ICE2, IDH3A, IL12RB2, IMMT, IMPDH2, INHBE, INTS10, INTS15, IPO4, ISYNA1, IWS1, KAT7, KATNB1, KBTBD2, KDM8, KEAP1,
KIF15, KIF1B, KIF20B, KIF2C, KIFBP, KLF16, KNTC1, KPNA2, KRAS, KRT83, KRTAP17-1, KRTAP9-6, KXD1, LAGE3, LARP1, LARS2, LCMT1, LEMD3, LIF, LLPH, LRRC37A2, LRRC37A3, LRRC45, LSM12, LYPD6B,
LYRM2, MAF1, MAML2, MAP3K20, MAPK1, MAPRE1, MBNL1, MCEE, MCMBP, MDM2, MED10, MED19, MED25, MED7, MEF2D, METTL15, METTL17, MIB1, MIDEAS, MIIP, MITF, MIX23, MKI67, MKRN1, MOK,
MRM2, MRPL18, MRPL24, MRPL44, MRPL47, MRPL54, MRPL58, MRPL9, MRPS15, MRPS18B, MRPS25, MRPS26, MRPS27, MRPS28, MRPS30, MRPS31, MRPS7, MT1X, MTA2, MTMR6, MYL4, MYO1H, NAA30, NACA2, NCLN,
NCOA4, NDE1, NDUFA13, NDUFA2, NDUFA8, NDUFAF4, NDUFAF7, NDUFB4, NDUFB5, NDUFB8, NDUFS2, NEK1, NEMF, NFATC2, NFATC2IP, NFE2L1, NFE2L3, NGLY1, NISCH, NME2, NME6, NPEPPS, NSMCE2, NSUN4, NUP188,
NUP35, NUP37, OR4C46, OR4K1, OR5A2, OR5T2, OR8A1, OTUD5, OTUD6B, PABIR1, PALB2, PAQR6, PARL, PARN, PARP1, PAX3, PCM1, PCYT2, PDE12, PDHA2, PDPR, PDS5A, PDZD4, PEA15, PFDN4,
PFKFB4, PGM3, PHF12, PHF23, PIK3R4, PLA2G4D, PNISR, PNKP, PNPLA7, POGZ, POM121, POU2F1, PPA2, PPCS, PPIH, PPM1G, PPP1R3E, PPP2R2A, PPP6C, PPP6R3, PRCC, PRDM10, PRDX2, PSMF1, PSTK,
PTBP1, PTGES3, PTMS, PTTG1, PUM1, PYM1, QRSL1, RAB7A, RABL2A, RAC3, RAD51B, RANBP3, RASA4, RB1CC1, RBM10, RBM12B, RBM15, RCC1L, RDM1, RELA, REV3L, RFC1, RFWD3, RHBDF1, RHOA,
RIMKLB, RITA1, RMND1, RNF168, RNF26, RNF40, RPE65, RPL41, RPRD1B, RPUSD4, RSPH9, RTRAF, SCAF1, SDF2L1, SDHAF1, SEMA5B, SEPHS2, SEPSECS, SERF2, SETD1B, SFN, SFTA2, SGCE, SH3BP5L, SH3PXD2A,
SHC1, SIGLEC11, SINHCAF, SIRT7, SKIC2, SLAIN2, SLC22A17, SLC25A22, SLC25A38, SLC39A10, SLC4A1AP, SLIRP, SMARCA4, SMCO4, SMIM7, SMS, SNAP29, SNRPA, SOX10, SOX9, SP2, SPACDR, SPIC, SREK1, SSBP1,
SSX3, SSX5, STAMBP, SUZ12, SVBP, TACC3, TADA1, TAF13, TAF1D, TAF3, TAF4, TAF6L, TBC1D10B, TBC1D21, TBC1D31, TBL1XR1, TBX2, TCEA1, TCERG1, TCF7L1, TDP2, THOC6, TIMM17A, TMEM167A, TMEM201,
TMEM230, TMEM50A, TNS3, TOP2B, TOR1AIP2, TPRKB, TSC1, TSC2, TSC22D2, TSLIG3B, TUBB4A, TUBB4B, TUBD1, TUBE1, TUFM, TUSC1, TWF1, TXNDC17, TXNL1, TXNRD1, UBA5, UBAP2L, UBE2E3, UBE2Q1, UBE2S,
UBE4B, UBIAD1, UBR5, UBXN7, UQCR11, UQCRQ, USP1, VCPIP1, VDAC2, VEZF1, VOPP1, VPS29, VPS45, WAC, WARS2, WASHC3, WDR48, WDTC1, XPO4, XPR1, YEATS2, YME1L1, YPEL3, YTHDF2, ZBED11,
ZBTB2, ZEB2, ZFAND5, ZFP36L2, ZFX, ZGRF1, ZMIZ1, ZMYND8, ZNF106, ZNF143, ZNF587, ZNF593, ZNF622, ZNF687, ZNF730, ZNF91, ZSWIM8, ZZZ3

Gene set: COLO-679
